Disease: renal coloboma syndrome
Species: Xenopus tropicalis
Database: Alliance of Genome Resources disease annotations
Description: A syndrome characterized by optic nerve coloboma and renal disease that has material basis in heterozygous mutation in the PAX2 gene on chromosome 10q24.
Identifier: DOID:0090006
Synonyms: CAKUT with or without ocular abnormalities; coloboma of optic nerve with renal disease; Coloboma-Ureteral-Renal Syndrome; CONGENITAL ANOMALIES OF THE KIDNEY AND URINARY TRACT WITH OR WITHOUT OCULAR ABNORMALITIES; isolated renal hypoplasia; Optic coloboma, vesicoureteral reflux, and renal anomalies
Parent terms: is a autosomal dominant disease; is a congenital anomalies of the kidney and urinary tract; is a kidney failure; is a coloboma; is a syndrome
Evidence codes: IEA electronic annotation

Associated genes (1):
- pax2 (paired box 2): implicated via orthology, IEA based on PAX2 (Hsa), Pax2 (Mmu)
